# RP11-603J24.5

Organism: Homo sapiens
Source: miEAA, NPInter mature

microRNAs (2):
hsa-miR-106a-3p, hsa-miR-1249-3p
